PHF1 (PHD finger protein 1)
Homo sapiens, ChEA3 tissue library, innate immunity

Content: genes co-expressed with the factor in samples of this tissue

Co-expressed genes (300):
PDE4A, MAFK, LEMD2, ZFAND3, TGIF1, WBP2, SESN2, MECP2, FBRS, GRINA, FTH1, ZMIZ2, FZR1, FAM193B, ZMYND15, CEBPB, TOM1, CRTC2, TJAP1, ARL8A, AGAP3, EMD, SMOX, VPS37C, MED15,
ZNF865, OTUD5, SCAF1, UBAP1, TFE3, ZBTB22, PANX2, PILRA, PRR14, UBALD2, TESK1, HGS, STX1A, GSK3A, DHX34, PLEKHM2, ZSWIM8, MYPOP, NINJ1, PEDS1, TMEM259, SIK3, PNPLA2, MIDN, METRNL,
MAP7D1, KCND1, PPIF, RALA, EIF1B, DNAJB5, DVL1, REXO1, PPP1R12C, MLLT6, PPP2R2D, FOSL1, GTPBP2, MXD1, MAFG, RELB, R3HDM4, TLNRD1, SAMD4B, PPP4R1L, NFKBIB, ZSWIM4, GNA12, GPSM3, ATG4D,
C11orf68, MYBPC3, BTG1, ABCD1, SLC9A8, ZNF513, TEPSIN, CLASRP, PPP1R18, GPR137, RAB11B, SLC25A34, RUSC2, PLAUR, RING1, CXCL16, MTCH1, DTX2, SUPT6H, GGA1, LLNLR-271C9.1, COXFA4L3, SLC43A2, FMNL1, PLEKHM1,
PDE4DIP, TPRA1, CHMP4B, PPP1R35, FKRP, RELA, KCMF1, CLCN7, A4GALT, DCAF15, LRCH4, ATF4, GPAT4, IER3, BICRA, SDF4, C1QTNF1, PHC2, APBA3, AP5Z1, ZNF653, FIZ1, BSDC1, CTDP1, CDK16,
ABHD16B, CANT1, RP11-2C24.9, GNA15, MIB2, SAP25, VPS37B, RAB35, DVL3, ZNF787, CLEC4E, CCM2L, STX4, PIM3, NR1H2, MEPCE, TNIP2, SLC3A2, IRAK2, RABGEF1, TBC1D10B, ABTB1, ANAPC2, LPAR2, ZNF598,
TNK2, SELENOM, RNF175, ZC3H3, IRF2BP1, GPATCH3, MAP2K7, SRC, CSGALNACT2, PLK3, WHRN, BTN2A1, TMUB1, ZBTB45, MMP19, CRTC1, UBALD1, DEDD2, CSNK1D, RILPL2, PRKAG2, MET, TAF1C, MNMIP1, ATOSB,
SGTA, AKT1S1, STK40, E4F1, CTBP2, PLEKHO1, CDK9, CC2D1B, GAK, PIP4P1, FCHSD1, SMG9, TBC1D30, SEMA4A, MICALL2, RAB20, TMEM158, DNASE1L2, SAT1, KIFC3, CCR5, N4BP3, SQSTM1, LMF2, LILRB4,
MAP2K3, ZFYVE28, AXIN1, BAHD1, WI2-1896O14.1, SEMA6B, SLC10A3, ADORA2A, FTH1P8, WASH2P, FTH1P23, NFKB2, OLR1, IER5, RNF185, STARD10, RANBP3, ZNF646, PNRC1, SLC16A10, FXR2, RP11-274B21.4, NFKBID, SPATC1, KLHL17,
TMEM115, CCNK, STX3, SH3GL1P3, ZBTB17, ARHGEF10L, RFNG, SPATA2, CEP170B, IKBKG, EIF1, ZBTB7A, MAP2K2, MLLT1, POMZP3, NAA60, EML3, SPI1, KDM6B, SPHK1, LAMB3, CYP2D7, UBE2Z, LRRC31, RAB4B,
CIC, MMP24OS, BAX, GUCY1B2, CH507-9B2.9, EID2, SIRT7, RP1-47A17.1, CDK11A, SCARF1, CHST2, ETS2, YY1AP1, SERTAD1, PLEKHG2, TICAM1, CD300E, H1-10, SUPT5H, GPR162, PLD2, MBD1, CHST7, TIMP1, DOT1L,
ATXN2L, INPP1, PBX4, TP53INP2, ADRM1, SF3A2, MSANTD3, KMT2B, ZNF579, XAB2, GRAMD1A, FOSL2, ARFGAP1, HSF1, GAB2, PHLDA2, WASH7P, AKIRIN2, CHKB, C3, BCL7B, PHF23, CDK11B, TNFRSF1A, RP11-443P15.2
